Organism: Drosophila melanogaster
Source: FlyEnrichr library GO Biological Process 2018
Set type: genes annotated to a Gene Ontology biological process

Genes (76):
ND-13B, SdhCL, UQCR-C1, ND-42, ND-49, COX7A, ND-51L2, SdhBL, ND-PDSW, Cyt-c-p, levy, ND-B8, ND-51L1, cype, CG12895, COX7AL, ND-SGDH, COX7CL, Suv3, ND-24L, COX4, HDAC1, CIA30, ox, UQCR-14,
NP15, SdhB, ND-B22, ND-15, ND-13A, ND-B12, UQCR-11, COX4L, COX5B, UQCR-14L, SdhA, Cyt-c-d, Etf-QO, Cyt-c1, ND-23, COX7C, SdhD, SdhAL, UQCR-C2, ND-B16, GC1, ND-51, HDAC6, RFeSP, ND-19,
ND-B18, SdhC, COX5A, UQCR-Q, ND-B17, ND-39, Cyt-c1L, Coq8, ND-MLRQ, ND-49L, ND-24, ND-ACP, ND-B15, ND-MNLL, ND-B14, D2hgdh, UQCR-6, ND-ASHI, aralar1, ND-20, COX5BL, UQCR-11L, CG14757, GC2, COX6AL,
ND-20L

Set: respiratory electron transport chain (GO:0022904)
